Organism: Homo sapiens
Source: Enrichr library CellMarker 2024
Set type: marker genes of a cell type
Resource: http://bio-bigdata.hrbmu.edu.cn/CellMarker/

Genes (14):
CD79A GCG CD22 SST CD19 TTR CR2 IAPP MS4A1 PPY REG1A CD79B INS CD52

Gene list: B Cell Pancreas Human
